Organism: Homo sapiens
Source: Harmonizome dataset Pathway Commons Protein-Protein Interactions
Set type: interacting protein
Association: protein-protein associations from low-throughput or high-throughput protein-protein interaction data
Measurement: association by data aggregation

Genes (226):
ACSL1, ACSL3, ACSL4, AFG3L2, AGPS, AIFM1, AKAP8L, ALDH3A2, APMAP, ARFGEF1, ARFGEF2, ARL8B, ATAD3A, ATAD3B, ATP1A1, ATP1B3, ATP2A2, ATP2B4, ATP5F1A, ATP5F1B, ATP5F1C, ATP5PB, ATP5PO, ATR, AUP1,
B3GNT1, BCAP31, CAD, CANX, CAPRIN1, CCNC, CDK19, CERS1, CIP2A, CLCC1, CLPB, CLPTM1, CLPX, COMT, COPA, COPB1, COPB2, CSTF1, CYB5R3, DDB1, DDOST, DDX20, DHCR7, DHRS7, DHRS7B,
DNAJA1, DNAJA2, DNAJB12, DPM1, DYNC1H1, DYNC1I2, DYNC1LI1, DYNC1LI2, ELAVL1, EMD, EPHX1, ESYT1, ESYT2, ETS1, FAF2, FANCD2, FAR1, FDFT1, GCN1, GDPD1, GLUD1, GNPAT, GOLGA2, GPAT4, HACD3,
HADHA, HAX1, HEATR1, HECTD1, HLA-C, HM13, HNF4A, HSD17B12, HSPA1B, HSPA8, HSPD1, HUWE1, IPO7, IPO8, KLHDC2, KPNA2, LETM1, LMAN2, LMBR1, LPCAT1, LRPPRC, LRRC59, MDN1, MED12, MED13,
MED13L, MED14, MED15, MED16, MED17, MED20, MED23, MED24, MED25, MED26, MED27, MED29, MED4, MED8, MED9, MOGS, MON2, MTDH, MTX1, NCLN, NDUFS2, NDUFS3, NIPSNAP1, NLRX1, NOMO1,
NOP58, NSDHL, NUP205, NUP210, NUP93, ONECUT1, OSBPL8, PGAM5, PGRMC1, PGRMC2, PHGDH, PIKFYVE, POLR2A, POLR2B, PPP6C, PPT1, PRKAR2A, PRKDC, PSMC6, PTGES2, PTOV1, PTPN1, PYCR2, RAB11A, RAB14,
RAB2A, RAB4A, RAB5B, RAB5C, RAB6A, RAB7A, RAB8A, RAD23B, RAI14, RDH11, RDH13, RFC3, RPL14, RPL3, RPN1, RTN4, RUVBL1, SACM1L, SCAMP3, SCCPDH, SCFD1, SCO2, SEC22B, SEC61A1, SLC25A3,
SLC25A5, SLC3A2, SLC7A5, SMC1A, SMC3, SPAG5, SPTLC1, SPTLC2, SRP68, SRP72, SRPRB, STT3A, STT3B, SUCLA2, TAF1, TBC1D15, TBCD, TFRC, TIMM50, TM9SF4, TMED9, TMEM161A, TMX1, TNPO1, TOMM70,
TOR1AIP1, TRAFD1, TRAP1, TRIM28, TRIP13, TTI1, TUBA1B, TUBA1C, TUBB4B, TUFM, UBC, UBE3C, UNC45A, VAC14, VAT1, VCP, WRNIP1, XPO1, XPO5, YME1L1, YWHAB, YWHAE, YWHAG, YWHAQ, YWHAZ,
ZNF420

Set: CYP51A1
cytochrome P450, family 51, subfamily A, polypeptide 1. This gene encodes a member of the cytochrome P450 superfamily of enzymes. The cytochrome P450 proteins are monooxygenases which catalyze many reactions involved in drug metabolism and synthesis of cholesterol, steroids and other lipids. This endoplasmic reticulum protein participates in the synthesis of cholesterol by catalyzing the removal of the 14alpha-methyl group from lanosterol. Homologous genes are found in all three eukaryotic phyla, fungi, plants, and animals, suggesting that this is one of the oldest cytochrome P450 genes. Two transcript variants encoding different isoforms have been found for this gene. [provided by RefSeq, Mar 2009] (NCBI Entrez Gene Database, 1595)
Link: http://www.ncbi.nlm.nih.gov/gene/1595
